Organism: Homo sapiens
Source: Enrichr library DSigDB
Set type: genes related to a drug: targets, kinase assay hits, perturbation signatures and literature links
Resource: http://tanlab.ucdenver.edu/DSigDB/DSigDBv1.0/

Genes (12):
FOS, HSD17B10, NFE2L2, PPARG, SLC12A5, TTR, UGT1A1, UGT1A10, UGT1A3, UGT1A7, UGT1A8, UGT2B7

Gene set: diflunisal CTD 00005819
